AP1G2
Homo sapiens, miEAA, NPInter precursor

microRNAs (3):
hsa-mir-6807, hsa-mir-98, hsa-mir-24-1
